Organism: Homo sapiens
Source: Gene Ontology annotations
Aspect: biological process
Evidence codes: IDA direct assay

Genes annotated directly (3):
- B3GALT1 (beta-1,3-galactosyltransferase 1): involved in, IDA PMID:9582303
- B3GALT2 (beta-1,3-galactosyltransferase 2): involved in, IDA PMID:9582303
- B4GALT3 (beta-1,4-galactosyltransferase 3): involved in, IDA PMID:9405390

Further genes annotated to more specific terms (5):
- GBA2 (glucosylceramidase beta 2)
- GBA1 (glucosylceramidase beta 1)
- FA2H (fatty acid 2-hydroxylase)
- GBA3 (glucosylceramidase beta 3 (gene/pseudogene))
- UGCG (UDP-glucose ceramide glucosyltransferase)

GO term: glucosylceramide metabolic process
The chemical reactions and pathways involving glucosylceramides, any compound formed by the replacement of the glycosidic hydroxyl group of a cyclic form of glucose by a ceramide group. They are neutral glycolipids containing equimolar amounts of fatty acid, glucose, and sphingosine or a sphingosine derivative.
Identifier: GO:0006678
Synonyms: glucosylceramide metabolism
Parent terms: is a glycosylceramide metabolic process
Child terms with annotated genes: glucosylceramide biosynthetic process (2); glucosylceramide catabolic process (3)
